regulation of smooth muscle cell apoptotic process
Macaca mulatta, Gene Ontology annotations

Any process that modulates the frequency, rate, or extent of smooth muscle cell apoptotic process.

Identifier: GO:0034391
Synonyms: regulation of SMC apoptosis
Parent terms: is a regulation of muscle cell apoptotic process
Regulates: regulates smooth muscle cell apoptotic process
Child terms with annotated genes: negative regulation of smooth muscle cell apoptotic process (8); positive regulation of smooth muscle cell apoptotic process (7); regulation of vascular associated smooth muscle cell apoptotic process (6)
Aspect: biological process
Evidence codes: IEA electronic annotation

Genes annotated directly (1):
- SIRT1 (sirtuin 1): involved in, IEA

Further genes annotated to more specific terms (15):
- LYPD3 (LY6/PLAUR domain containing 3)
- SOD2 (superoxide dismutase 2)
- IL12B (interleukin 12B)
- DNMT1 (DNA methyltransferase 1)
- ESR1 (estrogen receptor 1)
- E2F3 (E2F transcription factor 3)
- GRIA4 (glutamate ionotropic receptor AMPA type subunit 4)
- MFN2 (mitofusin 2)
- APOH (apolipoprotein H)
- LRP6 (LDL receptor related protein 6)
- IFNG (interferon gamma)
- PDCD4 (programmed cell death 4)
- IL12A (interleukin 12A)
- IGF1 (insulin like growth factor 1)
- DIPK2A (divergent protein kinase domain 2A)
